InterPro Predicted Protein Domain Annotations
Organism: Homo sapiens
Source: Harmonizome
Protein domains predicted for gene products based on sequence similarity to known domain signatures

Protein FosB: FOSB
GPI mannosyltransferase 2: PIGV
Selectin superfamily: SELE, SELL, SELP
CXC chemokine receptor 2: CXCR2
Cache domain: CACHD1, CACNA2D1, CACNA2D2, CACNA2D3, CACNA2D4
Peptidase C1A, cathepsin K: CTSK
CC chemokine receptor 6: CCR6
Prominin: PROM1, PROM2
EB1, C-terminal: MAPRE1, MAPRE2, MAPRE3
Kynurenine 3-monooxygenase: KMO
PBX: PBX1, PBX2, PBX3, PBX4
Ubinuclein-1: UBN1
Protein of unknown function DUF4523: TEX56P
Protein of unknown function DUF4598: NOPCHAP1
Domain of unknown function DUF255: SPATA20
DREV methyltransferase: METTL9
Adenomatous polyposis coli: APC
Domain of unknown function DUF3351: CDC5L
Stathmin-2: STMN2
Calpain-8: CAPN8
Ves allergen: CRISP1, GLIPR1, GLIPR1L1
Protein S100-P: S100P
AMP deaminase 1: AMPD1
Protein of unknown function DUF4658: C14orf180
Plus-3: RTF1
Protein of unknown function DUF4581: MTURN
Protein of unknown function DUF4648: VXN
PGAP2-interacting protein: CWH43
tRNAHis guanylyltransferase Thg1: THG1L
Protein of unknown function DUF3432: EGR1
